Organism: Rattus norvegicus
Source: miRDB v6.0
Method: targets predicted by MirTarget, scored from 50 to 100; a score above 80 is most likely real

Predicted targets, score 80 to 90 (2):
- Rap2c (RAP2C, member of RAS oncogene family)
- Mt1a (metallothionein 1a)

microRNA: rno-miR-423-3p
